Organism: Homo sapiens
Source: DisGeNET, all sources
Class: Disease or Syndrome

Score 0.3 or more (4):
KLK3, SRD5A2, FGF7, PRL

Score 0.1 to 0.3 (33):
FGFR2, AR, BCL2, CYP17A1, CYP19A1, ESR1, FGF2, GCLC, GSTP1, IGF1, IL6, PLAG1, PROS1, PTGS2, TBX3, HNF1B, TGFB1, VDR, SYN3, PDE5A, NPEPPS, DLEU1, UNC13A, PSAT1, BET1L,
BCL11A, WDR11, ELOVL6, CLPTM1L, CIMAP1A, GATA5, STARD4-AS1, PITX1-AS1

Score below 0.1, mostly text-mined (733):
TP53, PCA3, FOLH1, PCNA, VEGFA, ARIH1, ESR2, IGFBP3, ERBB2, GSTM1, CXCL8, PTEN, ADRA1A, CASP3, CYP3A4, ACE, EGFR, IGF2, IL4, MMP9, MT-CO2, ABCB1, SRD5A1, TMPRSS2, TBC1D9,
HPGDS, AKT1, DNMT1, GHRH, GNRH1, GSTT1, IFNG, CCN1, IL2, IL17A, MSMB, NGF, PSCA, ADIPOQ, GDF15, RMC1, TRPV6, MIR21, MTCO2P12, ACTB, CD34, CD44, MAPK14, CTNNB1, CYP1A1,
EGF, FGFR1, HIF1A, IL10, IL18, CD82, KDR, MMP2, NOS2, NOS3, PIK3CA, PIK3CB, PIM1, PIK3CD, PIK3CG, PPARG, MAPK7, RARRES1, CCL2, CCL5, STAT3, TGFB2, THRB, NCOA1, PROM1,
GPRC5A, AMACR, DKK3, FLVCR1, HSD17B7, MED15, CIP2A, ELAC2, MIR141, ADCYAP1, ADCYAP1R1, ADRA1D, ALDH1A1, APOB, CXCR5, TSPO, CCNB1, CD81, CDH1, CDKN2A, CGA, CHRM3, CCR7, COMT, KLF6,
CRP, VCAN, CSTA, CYP3A5, CYP11A1, NQO1, EDNRB, ERG, ETS1, EZH2, F2R, GATA6, GLI2, GPER1, GRP, GSR, HPN, IGF1R, IGFBP5, IGFBP7, ITGA4, KIT, KRAS, LEP, LPL,
MLH1, MMP14, MSR1, MST1, MYC, NTSR1, ODC1, PGF, PLK1, PON1, PRG2, MAPK1, RARB, RNASEL, S100A9, SHBG, SOX2, SOX11, SPP1, TGFA, TGFB3, TGM4, TIMP2, TIMP3, TLR4,
TWIST1, TRPV1, PCAP, CBX4, FGF17, NR1I2, KLF4, LONP1, AKAP12, MAGI2, POSTN, CXCR6, RASSF1, IL17RB, KIDINS220, ZNF410, GGCT, SLC52A2, TMPRSS13, LMLN, PPP1R14A, AZIN2, SLCO6A1, PWAR1, SPATA19,
ALKBH3, GADL1, GSTK1, MIR145, MIR375, CCR2, HOTAIR, A2M, NAT2, ABCA1, ABL2, ACR, ACP3, ADM, ADRA1B, ADRA2B, AGTR1, AHR, AKT2, ALOX12, ALOX5, ALOX15, ALOX15B, ANGPT2, ANXA2,
ANXA7, APC, ARF6, ARG1, RHOA, STS, ATF3, ATM, RERE, ATP12A, ALDH7A1, BAX, CCND1, BMP2, BMP5, BMP6, BPI, BRCA1, BRS3, CA9, CALCA, CANX, CASP9, CAT, CAV1,
CAV2, CAV3, CD28, CD63, CDC6, CDK4, CDKN1B, CDO1, CDX2, CGB3, CHRM2, CISH, CLU, CMA1, CCR5, CNR1, MAP3K8, COX8A, CLDN3, CPOX, CRAT, CRK, CRYZ, CSF2, CST3,
CTAG1B, CTNND2, CTSB, CYP1B1, CYP2B6, DAPK1, DAXX, CFD, DPP4, DRD1, DRD2, DUSP1, DUSP2, DUT, E2F1, LPAR1, EDN1, EDNRA, EFNA2, EGR1, ELN, MARK2, ENO2, EPHB2, EPOR,
F2RL1, PTK2B, FCGR1A, FCGR1BP, FGF9, FGF10, FGFR3, FGFR4, FGL1, FOXF1, FOXF2, FOXM1, FLI1, FLT1, FLT4, FN1, MTOR, FTH1, FTL, FYN, GABPA, GALNT3, GATA3, GDNF, GGT1,
GH1, GLI1, GNRHR, SFN, GPC1, GPR42, GSTM3, GTF2H1, GTF2H2, GUCA2B, HDAC1, HHEX, HIC1, HLA-A, HLA-G, HMGA1, HMMR, HOXA7, HOXC6, HOXD3, HP, HPS1, HES1, HSD17B1, HSD17B3,
HSD17B2, HSPA1A, HSPA1B, HTC2, ID1, CFI, IFNA1, IFNA13, IGFBP2, IL1RN, IL6R, IL7, CXCR1, IL10RA, IL10RB, IL13, IL15, ILK, IDO1, INHA, INSL3, INSR, ITGA6, JAK2, JUN,
KCNK2, KCNMA1, KLK2, KRT15, LAMP2, LASP1, LDHA, LOX, LPA, LTBR, LYZ, TM4SF1, SMAD2, SMAD4, SMAD9, MAS1, MAZ, MCAM, MEIS2, MAP3K3, MAP3K5, MET, KITLG, MGMT, MKI67,
MMP3, MMP7, MPO, MRC1, MRE11, MSH2, MTHFR, MXI1, HNRNPM, NAIP, NELL2, NFE2L2, NFIB, NFKB1, NGFR, NME1, CCN3, OSM, OXTR, P2RX1, PAK1, PAM, PAX2, PAX5, ENPP1,
ENPP2, SERPINF1, PGC, PGR, SERPINB5, PLAU, PLCL1, PLD1, FXYD3, PLXNA1, PMS1, POU5F1, PPARA, PPARD, KLK7, PTHLH, PTK7, PTN, PXN, PYCR1, RARRES2, REN, RENBP, RNF2, RNY1,
RNY3, RNY4, RNY5, ROCK1, RORA, RPL10, RPS10, S100A2, S100A6, S100A8, S100A11, SATB1, CCL3, CCL19, SEMA3F, SFRP1, SFRP2, SFRP4, SGK1, SIM2, SLC7A1, SLC18A1, SLC22A3, SNAI1, SOD1,
SOX9, SPINK1, SPINT1, SRC, SRF, SRY, SST, SSTR1, SSTR2, SSTR4, STAT5A, STC1, SULT1E1, TMBIM6, TERF2, TFF1, TFF3, TFRC, THBS1, THBS2, TIMP1, TLN1, TNF, TOP2A, TP73,
TPM1, TRAF6, TRPS1, TXN, UGT2B15, UGT2B17, USF2, VCL, VEGFB, VIM, VIPR1, WIPF1, YY1, ZFX, ZNF165, AIMP2, FGF23, MIA, TAM, H4C9, AXIN1, H4C1, H4C4, H4C6, H4C12,
H4C11, H4C3, H4C8, H4C2, H4C5, H4C13, H4C14, SPOP, RECK, PIK3R3, AP3B1, PSMG1, DYNLL1, EIF3H, RIPK1, SQSTM1, SOCS3, LPAR2, SLC33A1, DCLK1, AURKB, SLIT2, ITGBL1, COX5A, GRAP2,
AIM2, MAP4K4, PAGE4, ADAMTS1, TBPL1, CXCL14, KLK4, SETDB1, RABGAP1L, MFN2, DLEC1, RCE1, TSPAN1, SPRY2, STAG1, YAP1, FST, VAT1, KAT5, IFI44, CXCL13, TXNRD2, AHSA1, TXNIP, NPRL2,
KHDRBS1, CTCF, HBS1L, HPSE, PRDX3, IMMT, KLK11, LILRA3, PIM2, CDC37, SLC2A6, ELL2, DKK1, ENDOD1, SWAP70, KDM4C, SEPTIN6, SULF1, ANGPTL2, HEY1, HEY2, HAAO, SSBP2, NUP62, PLA2G15,
IL17RA, BAMBI, KLK5, RNF19A, GLCE, POLDIP2, SNORD48, STEAP1, IL17B, PDCD4, HTRA2, GIT1, PYCARD, CD274, NRBP1, SMARCAL1, IL21R, IL22, IRX4, FOXP3, PRLH, ADIPOR1, ANGPTL4, DCTN4, MZB1,
ZBTB7A, ISYNA1, GDE1, PTOV1, TLR9, KRT20, UGT1A10, UGT1A8, UGT1A7, UGT1A6, UGT1A4, UGT1A1, MARCHF5, TRPM7, TUG1, ANO1, CEP55, RMDN3, IMP3, KLK15, ACSS2, TDRD1, SLC2A9, PMEPA1, ACKR3,
AKR1B10, CD177, NDRG3, NDRG2, MIB1, CXCL16, IL21, ACE2, LGR6, AFAP1, PCGEM1, GOLPH3, SMURF2, IL25, CYP3A43, ATG9A, WDR77, PANK2, FUZ, CD276, ZFP91, OR51E2, ARHGAP24, CCDC8, QRFPR,
PRAC1, ACCS, HAVCR2, SLC25A21, TGIF2LX, GADD45GIP1, MTDH, LEMD1, CGB5, CGB8, TXNRD3, GNRHR2, UHRF2, ARL11, TMEM45B, H4C16, FGD4, BACC1, OR51E1, PAQR3, KLB, CREBRF, RANBP3L, VWCE, RFX6,
CTAG1A, ANKS4B, STEAP2, H19, EPHA6, NANOS2, SAP30L-AS1, MIRLET7B, MIRLET7C, MIR106A, MIR126, MIR130B, MIR139, MIR143, MIR15A, MIR184, MIR187, MIR191, MIR20A, MIR205, MIR206, MIR221, MIR223, MIR25, MIR301A,
MIR320A, MIR34B, MIR34C, MIR17HG, MIR373, H4C15, MIR193B, POU5F1P3, RASSF10, POU5F1P4, GGTLC5P, MIR615, GGTLC3, POTEF, GGT2P, GGTLC4P, CDKN2B-AS1, MIR708, FCGR1CP, MIR2909, LINC01672, CBR3-AS1, RNASEK-C17orf49, PCAT1, ARLNC1,
PGR-AS1, SCHLAP1, NCK1-DT, PCSEAT, LOC110366354, LINC02605, H3P10, H3P33

Disease: Benign Prostatic Hyperplasia
UMLS: C1704272
